Organism: Mus musculus
Source: MSigDB 2026.2.Mm, Mammalian Phenotype Ontology

Members (99):
Prkg2, Slc30a7, Trpm7, Pnliprp2, Chrm3, Cyp8b1, Plagl2, Npc1l1, Cyp2c70, Cpe, Treh, Fcer2a, Slc10a2, Muc1, Pex1, Foxl1, Hsd17b4, Hsd3b7, Abca1, Gfra1, Ezr, Il18, Alpl, Hoxa5, Rab8a,
Sst, Fzd4, Ptprc, Slc4a2, Pnlip, C3, Clock, Akp3, Clic5, Fgfr2, Mlxipl, Foxq1, Slc2a8, Phex, Enam, Gcnt3, Hrh2, Pla2g1b, Tm6sf2, Slc23a1, Sgk3, Krt8, Lasp1, Slc44a4, P2ry4,
Egfr, Tmprss6, Nos1, Nos2, Pitpna, Cyp27a1, Atp4a, Tff2, Trp73, Ffar3, Guca2b, Tfrc, Jchain, Kcne2, Slc26a9, Cel, Mogat2, Gpr39, Soat2, Muc2, Slc19a3, Abcb4, Mgat2, Kcnq1, Pigr,
Chrm5, Slc43a2, Drd2, Nr0b2, Cyp7a1, Sytl2, Ercc5, 2010003K11Rik, Cyp2a12, Vdr, Slc15a1, Trim50, Gast, Slc34a3, Cd36, Lima1, Mrap2, Rbp2, Sar1b, Ptgs1, Cckar, Dgat1, Slc9a4, Slc9a2

Set: MP_ABNORMAL_DIGESTION
any anomaly of the physical, chemical, and biochemical processes carried out by multicellular organisms to break down ingested nutrients into components that may be easily absorbed and directed into metabolism
Exact source: MP:0001664
